Organism: Homo sapiens
Source: Harmonizome dataset GeneRIF Biological Term Annotations
Set type: biological term
Association: gene-biological term associations from literature-supported statements describing functions of genes
Measurement: association by literature curation

Genes (59):
ABL1, ADRB1, AMBRA1, AQP4, AURKB, BAD, BCCIP, BCR, BNIP3, CDK1, CDK2, CREB1, CRTC2, CSF1R, CSNK2B, DNM1L, EGFR, GSK3B, HDAC6, ITGA2B, ITGAV, ITGB3, LIMK1, LIMK2, MAPK1,
MAPT, MLXIPL, MTOR, MYBPC3, NFATC2, NPM1, NR3C1, PINK1, PLK1, PPARG, PPP2R1A, PPP2R1B, PPP3CA, PPP4C, PRKCZ, PTPN1, PTPRM, RANBP3, RB1, RIGI, SGPL1, SIRT7, SLC12A6, SMAD2, SMAD3,
SP1, SRSF10, SYT6, TNNI3, TP53, TRAF6, TRIM28, TUBG1, XPO1

Set: dephosphorylated
